Set: TG(20:4(5Z,8Z,11Z,14Z)/22:5(7Z,10Z,13Z,16Z,19Z)/22:5(7Z,10Z,13Z,16Z,19Z))
Species: Homo sapiens
Database: Harmonizome dataset HMDB Metabolites of Enzymes
Link: http://www.hmdb.ca/metabolites/HMDB54317
Set type: metabolite
Association: protein-metabolite associations by manual literature curation
Measurement: association by literature curation

Genes (34):
- DGAT2 (diacylglycerol O-acyltransferase 2)
- LIPE (lipase E, hormone sensitive type)
- PNPLA3 (patatin like domain 3, 1-acylglycerol-3-phosphate O-acyltransferase)
- SLC27A1 (solute carrier family 27 member 1)
- P4HB (prolyl 4-hydroxylase subunit beta)
- MOGAT2 (monoacylglycerol O-acyltransferase 2)
- MOGAT3 (monoacylglycerol O-acyltransferase 3)
- APOC3 (apolipoprotein C3)
- PNLIPRP1 (pancreatic lipase related protein 1)
- APOA4 (apolipoprotein A4)
- CEL (carboxyl ester lipase)
- CD36 (CD36 molecule (CD36 blood group))
- MTTP (microsomal triglyceride transfer protein)
- PNLIPRP2 (pancreatic lipase related protein 2 (gene/pseudogene))
- CPT2 (carnitine palmitoyltransferase 2)
- MGLL (monoglyceride lipase)
- LIPG (lipase G, endothelial type)
- LIPC (lipase C, hepatic type)
- PLB1 (phospholipase B1)
- PNPLA4 (patatin like domain 4, phospholipase and triacylglycerol lipase)
- CPT1B (carnitine palmitoyltransferase 1B)
- LIPA (lipase A, lysosomal acid type)
- APOA1 (apolipoprotein A1)
- CPT1A (carnitine palmitoyltransferase 1A)
- DGAT1 (diacylglycerol O-acyltransferase 1)
- CETP (cholesteryl ester transfer protein)
- LPL (lipoprotein lipase)
- LIPF (lipase F, gastric type)
- APOB (apolipoprotein B)
- PNLIP (pancreatic lipase)
- APOE (apolipoprotein E)
- MOGAT1 (monoacylglycerol O-acyltransferase 1)
- CES1 (carboxylesterase 1)
- APOA5 (apolipoprotein A5)
